Organism: Caenorhabditis elegans
Source: WormBase anatomy annotations

Genes expressed here (1):
- lin-12 (lin-12/Notch intracellular domain): WBPaper00002277

Structure: Z1.ppapp
post-embryonic cell of pedigree Z1.ppapp
Identifier: WBbt:0007664
Parent terms: is a post-embryonic cell
